TIM22 mitochondrial import inner membrane insertion complex
Mus musculus, Gene Ontology annotations

A multi-subunit complex embedded in the mitochondrial inner membrane that mediates the inner membrane insertion of multi-transmembrane spanning proteins that contain internal targeting elements. In yeast cells, TIM22 is a 300-kDa complex, consisting of four membrane integral subunits, Tim22, Tim54, Tim18 and Sdh3, and a peripheral chaperone complex consisting of the small TIM proteins, Tim9-Tim10-Tim12.

Identifier: GO:0042721
Synonyms: mitochondrial inner membrane protein insertion complex; Tim22 complex
Parent terms: is a inner mitochondrial membrane protein complex
Aspect: cellular component
Evidence codes: IBA biological aspect of ancestor; IEA electronic annotation; ISO sequence orthology; ISS sequence or structural similarity

Genes annotated directly (7):
- Agk (acylglycerol kinase): part of, ISS; IBA; IEA; ISO
- Trmt10b (tRNA methyltransferase 10B): part of, ISO
- Timm10b (translocase of inner mitochondrial membrane 10B): part of, ISS; IEA; ISO
- Timm9 (translocase of inner mitochondrial membrane 9): part of, IEA; ISO
- Timm29 (translocase of inner mitochondrial membrane 29): part of, IEA; ISS; IBA; ISO
- Timm22 (translocase of inner mitochondrial membrane 22): part of, IEA; ISS; IBA; ISO
- Timm10 (translocase of inner mitochondrial membrane 10): part of, IBA; IEA; ISO
